Organism: Rattus norvegicus
Source: Gene Ontology annotations
Aspect: biological process
Evidence codes: IEA electronic annotation; ISO sequence orthology; ISS sequence or structural similarity

Genes annotated directly (7):
- Fmr1 (fragile X messenger ribonucleoprotein 1): involved in, ISS; ISO
- Fxr1 (FMR1 autosomal homolog 1): involved in, ISS; ISO
- Pum1 (pumilio RNA-binding family member 1): involved in, IEA; ISO
- Pum2 (pumilio RNA-binding family member 2): involved in, IEA; ISO
- Tial1 (Tia1 cytotoxic granule-associated RNA binding protein-like 1): involved in, ISO
- Trim71 (tripartite motif containing 71): acts upstream of or within, ISO
- Zfp36 (zinc finger protein 36): involved in, ISS; ISO

Further genes annotated to more specific terms (5):
- Bmp4 (bone morphogenetic protein 4)
- Dgcr8 (DGCR8 microprocessor complex subunit)
- Ripk1 (receptor interacting serine/threonine kinase 1)
- Tgfb1 (transforming growth factor, beta 1)
- Trub1 (TruB pseudouridine synthase family member 1)

GO term: positive regulation of miRNA-mediated gene silencing
A process that activates or increases the frequency, rate or extent of gene silencing by a microRNA (miRNA).
Identifier: GO:2000637
Synonyms: positive regulation of gene silencing by miRNA; positive regulation of microRNA-mediated gene silencing
Parent terms: is a regulation of miRNA-mediated gene silencing; is a positive regulation of post-transcriptional gene silencing by RNA
Regulates: positively regulates miRNA-mediated post-transcriptional gene silencing
Child terms with annotated genes: positive regulation of miRNA processing (5)
